# NONHSAG048143

Organism: Homo sapiens
Source: miEAA, NPInter precursor

microRNAs (2):
- hsa-mir-206
- hsa-mir-411
